EPHB3 (EPH receptor B3)
Homo sapiens, KEA3, HIPPIE library

Content: binding partners from HIPPIE

Interacting proteins (14):
- ABL1 (ABL proto-oncogene 1, non-receptor tyrosine kinase)
- AFDN (afadin, adherens junction formation factor)
- CRK (CRK proto-oncogene, adaptor protein)
- EFNB2 (ephrin B2)
- EFNB3 (ephrin B3)
- EPHB3 (EPH receptor B3)
- FBXO7 (F-box protein 7)
- FYN (FYN proto-oncogene, Src family tyrosine kinase)
- GBE1 (1,4-alpha-glucan branching enzyme 1)
- LNX1 (ligand of numb-protein X 1)
- NFRKB (nuclear factor related to kappaB binding protein)
- PKM (pyruvate kinase M1/2)
- RASA1 (RAS p21 protein activator 1)
- RYK (receptor like tyrosine kinase)
